Gene list: Mean reticulocyte volume 30260 raw
Species: Homo sapiens
Database: Enrichr library UK Biobank GWAS v1
Set type: genes mapped to variants associated with a trait
Resource: https://www.ukbiobank.ac.uk/tag/gwas/

Genes (502):
SBF2, AKAP13, VCP, S1PR5, JARID2, PDS5B, FDFT1, TK2, SLC25A21-AS1, AFDN, C2orf42, KANSL1, KLHL29, ZNF654, KLRC2, URB2, PPP4R3A, BRF1, NRBF2, GPR75-ASB3, PIK3R1, BRD4, CIMAP1B, SPINK2, ARK2N,
ME3, WNT3, HSPA1B, TBX6, ANKRD9, FCHO2, NT5C3A, PFKFB4, SFRP1, RING1, PELI3, TBC1D12, MTMR3, GCDH, ZNF318, IRS1, FGD2, IGDCC4, SMURF1, NUDT3, OR2H2, PTPRJ, OR51B4, KAT7, TRIB1,
GJA1, ADISSP, FLCN, KAT2B, AKAP7, ZNF322, RCL1, LAT, SLC16A10, C1orf105, OR10J1, LPIN2, SLC48A1, OBP2B, TRPC3, SLC29A1, C11orf65, PLTP, DYSF, ZNF335, CENPT, LRRC34, ARHGEF3, ANK1, TMEM223,
PRPSAP1, SKAP1, H1-4, SS18L1, TRRAP, LSM11, WBP4, NKX2-3, SURF6, HLTF, SRSF3, ACOXL, ITGA1, GOLGB1, RTTN, HELLS, AIP, TEX264, PLS1, ZBTB38, EIF4ENIF1, DGKQ, RPH3A, RPS6KA1, MYD88,
RNF146, LACTBL1, ATMIN, VPS50, STX1B, ZBTB16, BRD3, NSF, H2BC7, MAU2, EXOSC9, UBE2R2, GRM4, RBM38, BICDL1, KIF23, HHIP, RUNX1, ZNF391, STMP1, GGT5, FIG4, SLCO1B1, TBL1XR1, GAS6,
TRIM37, AS3MT, PLCL2, PRIM1, FBXL20, NOL4L, NPAT, NACA2, LSM5, C11orf86, PLA2G4F, FOXO1, USP48, PPDPFL, PPRC1, CLCN6, RHD, ACADS, SRSF5, ZSCAN31, ETS1, ITGA4, S1PR3, ITSN1, SOX4,
MAP3K5, TNS3, PTEN, ZFAND2B, NREP, KIRREL1, BEND3, ABCC1, CNNM2, RFPL4B, XPO1, STN1, IKZF1, SCAMP5, HLA-B, TP53, AFG2A, FOXK2, SP7, STAG2, SPHK2, ZNF638, TPX2, UBXN6, TMEM131L,
CEP57L1, H2BC5, CD36, NOS1AP, SETBP1, KIT, UBXN2A, PURB, REST, FERMT3, POLB, TMEM72, AFF1, DERL1, EIF3F, LPGAT1, B3GNT2, COMMD6, HGSNAT, CITED2, BORA, PPCDC, TBC1D4, PAK2, CD164,
SMARCA5, DPAGT1, KPNA1, CEBPA, ELOVL5, COL11A2, PTPRU, PRKAR2A, ST3GAL3, RNASEH2B, RBL1, KLF6, FLT3, ZNF438, SPIRE2, SPRED2, CDIN1, POM121L2, PTPN1, NUTM2F, TRIM27, ZPR1, CDCA7, ZFP36L2, GNB2,
CARMIL1, DENND4A, RAB5C, FKBP9, CCDC32, SNTG1, VEGFB, NEXMIF, NFE2, BTBD2, IER5L, MN1, HK1, ANKRD46, SOST, FBXO7, MYH9, TK1, USP9X, XPO7, AR, ANKRD27, PSORS1C2, E2F2, ARL15,
TRIM58, SLC7A5, LHFPL5, TAL1, RHOA, EPB41, SP4, PDCD5, VCF1, MYBL2, GSDMC, FOXP1, TOR1AIP1, CYP2C8, GLRX5, BCL2L11, MLXIPL, CUL4A, ATP8B3, MRPL42, HEATR3, SPIDR, MAFB, SP1, GDAP1L1,
PLEKHG4, AHSA2P, SPTA1, EIF4A3, NCOA4, ID2, ATR, EAF2, CDA, HEBP1, ANGPT1, SKP2, TBC1D22B, ADAD1, FOXJ2, H4C11, FBXL5, MBD2, HLA-DQA1, ITM2C, ZBTB40, CCND3, ARHGAP21, SEPTIN2, PIGQ,
SLC2A1, SPTBN2, SPNS1, MAPKAPK5, ZNF217, PTPN9, TYMSOS, NEUROD2, FANCA, RFC1, STXBP4, CMTM4, ABHD16A, PDE7B, SPTB, MTHFR, DNAJC5, ZMIZ2, CDH6, MARVELD3, TRIM33, HDLBP, SLC31A2, SAMD9, TFRC,
FBRSL1, PTPRF, ELF1, ACSBG1, PRSS46P, TMEM120B, SWAP70, ENSA, SESN3, STK17A, APOE, SCGN, PTPN2, CPED1, H2BC15, GAS1, ABCA7, MACIR, IFT52, TMEM86B, CDRT15L2, OSER1, PHACTR4, ZMIZ1, ORMDL3,
ATP6V1G3, ACSF3, UNC119B, RAD51B, EGFL7, TLE1, AK5, SUSD6, SLC14A1, RESF1, SCP2, BET1L, FLOT2, ABHD15, VPS13A, MARCHF8, SLC71A2, MYO16, EMD, TEX9, ANGPTL7, MYRF, IL17B, SETD1A, HSPA4,
MOB1B, CASTOR2, CDK6, KITLG, MCM4, FBXW4, ANP32B, GIPR, GYPA, CPD, PFKFB1, PLEKHM1, OSBP2, E2F8, DLK1, FADS2, CUX2, NEB, MYO9B, TFAP4, CLN3, SRP9, CABP1, ZFPM1, FAF1,
BEND7, DDX11, TIMD4, IRS2, LY75, LSM4, C11orf21, ARHGAP42, CCND2, LMO2, RPS6KB2, FREM3, TPD52L2, ANKRD11, QKI, CSRP3, RTL9, PCM1, TET2, MAGEE2, UBAP2, ERAL1, TERT, CDC25A, MUC22,
LPL, HBS1L, ANKMY1, TRDMT1, REV3L, CHD1, C19orf47, ACSL1, STK17B, TFDP2, PTTG1IP, TMC6, KLF13, IER3, SPECC1, PEX7, MIPOL1, VDAC3, CYP20A1, LY86, DCAF1, BCL11A, ZMAT3, DNM2, DOCK3,
TMEM129, TRIM10, STK39, JMJD1C, CHIC2, CEPT1, GNAI2, EDA2R, PPM1E, PDXK, N4BP2L2, SMOX, CSPG5, POLR3K, IQGAP2, ZNF704, C1S, VSIG4, PRMT2IP, THRB, BSN, ZKSCAN3, BCL2, MEF2C, RRM1,
HSF5, SIRT3, POC1A, SOX6, IFRD2, GCKR, CRHR1, TMCC2, TRAF3IP3, ADAP2, BACH2, MINDY3, WAC, PPP2R1B, CA1, RCOR3, PTK2, OXSR1, RBPMS, NFKB1, NATD1, OTUD4, PRRC2A, BTG2, ZNF165,
PCIF1, PRDM16
